neuronal ceroid lipofuscinosis 11
Homo sapiens, Alliance of Genome Resources disease annotations

A neuronal ceroid lipofuscinosis that is characterized by autosomal recessive inheritance with rapidly progressive visual loss due to retinal dystrophy, seizures, cerebellar ataxia, and cerebellar atrophy and has material basis in homozygous mutation in the GRN gene on chromosome 17q.

Identifier: DOID:0110732
Synonyms: CLN11
Parent terms: is a autosomal recessive disease; is a neuronal ceroid lipofuscinosis
Evidence codes: IAGP association of genotype and phenotype

Associated genes (1):
- GRN (granulin precursor): implicated, IAGP
